Gene set: GPS2
Species: Homo sapiens
Database: Harmonizome dataset Pathway Commons Protein-Protein Interactions
Description: G protein pathway suppressor 2. This gene encodes a protein involved in G protein-mitogen-activated protein kinase (MAPK) signaling cascades. When overexpressed in mammalian cells, this gene could potently suppress a RAS- and MAPK-mediated signal and interfere with JNK activity, suggesting that the function of this gene may be signal repression. The encoded protein is an integral subunit of the NCOR1-HDAC3 (nuclear receptor corepressor 1-histone deacetylase 3) complex, and it was shown that the complex inhibits JNK activation through this subunit and thus could potentially provide an alternative mechanism for hormone-mediated antagonism of AP1 (activator protein 1) function. [provided by RefSeq, Jul 2008] (NCBI Entrez Gene Database, 2874)
Link: http://www.ncbi.nlm.nih.gov/gene/2874
Set type: interacting protein
Association: protein-protein associations from low-throughput or high-throughput protein-protein interaction data
Measurement: association by data aggregation

Genes (573):
MAP2K4, ANAPC2, PARP1, CHD3, NCOR1, H2AC4, NBN, CNOT3, MSH4, CKAP5, EXOSC10, SMARCB1, CAPG, MSH6, YEATS4, ORC3, RAD50, SMARCAD1, GNB3, PKN2, ARGLU1, DOCK5, TUBGCP3, MAPK6, SNRPD1,
NELFB, HNRNPA2B1, TUBGCP2, ETF1, UPF2, EPB41L3, BRD8, H2AC13, NPM1, STAG2, EWSR1, RFC5, TNFAIP2, PTBP3, MSH5, ARID1A, RBM45, H2BC1, UMPS, TRRAP, POLR3D, KIF21A, UBN1, PAK4, MARK2,
THRAP3, E2F1, SUMO1, KIF4A, SMARCC1, INTS8, RPL24, DDX6, PHGDH, HSP90B1, TPX2, TBL1X, TLN1, DYNC1LI1, DNM2, RCOR3, DDB1, CCT8, MTA3, ELOC, RFX1, SNRPE, AMBRA1, NCAPH, BCLAF1,
RBM17, HIC2, CLASP1, H2BC11, POLD1, MAGED1, BUB3, CCT6A, EXOC5, COPS5, HSPD1, PFKP, RNF7, H2BC13, RIF1, SMARCD1, HNRNPM, NUF2, H2AC6, EXOC4, EEF1A1, TRMT1L, AHNAK, ARCN1, KIF11,
EIF4A1, PSMC4, SCRIB, CHD1L, INTS6, EIF3G, AP1B1, MAGEE2, HNRNPK, RFX5, RCOR1, MTA2, PARVA, SHROOM3, ANKRD11, CARD10, GTF3C5, MDN1, MYO15B, MELK, H2BC21, SMARCA5, MED12L, EIF4G2, LAS1L,
HUWE1, COPG1, APPL1, NUP107, EIF2D, CNOT10, CDK9, ERCC6L, SNX2, PSMD13, H2BC14, PPP2R1A, CDC20, NR5A2, UBA5, PRCC, DCAF11, H2AC21, DYNC1H1, PSMC3, EPPK1, GULP1, CCT7, DDX39A, DDX3X,
ANXA7, ACTR2, STK24, AFG2A, EIF2B4, HELLS, CHEK1, PLEC, DDX19A, SMC1A, SNRNP200, AKAP8, MED12, AURKB, COPA, H2AC7, PSMC5, CUL5, TUBGCP4, MVP, ELAVL1, CTNNA1, CORO2A, FAF1, H2BC26,
EP300, RPS6KB2, BRME1, HIRA, ILF2, EXOC2, DNAJB2, RTCB, RREB1, PCBP2, PRKDC, PCNT, ACTL6A, NUP93, SF3A3, ANAPC1, MED16, EFTUD2, VPS33B, TLN2, CNOT1, PUM1, VIM, PSMD3, VPS51,
TPR, PTBP2, KPNA2, ELP1, DIAPH1, CBFB, SENP3, GEMIN4, OXSR1, CCNB1, ANKRD12, PFKM, ARHGEF2, DYNC1LI2, PPFIA1, SF3A1, USP24, ERAL1, HBS1L, H2BC5, HSPA6, GMPS, ECT2, RBMX, HDAC3,
MACF1, IPO5, CCT3, EXOC7, RAVER1, SPTBN1, RPL13, SSUH2, H2BC7, DDX39B, NSUN5, PELO, TUBG1, DDX42, NACC1, NIPBL, NONO, SF3A2, CAPZA1, CHERP, FERMT1, SNRPD3, ETV6, MYH9, KHDRBS1,
GTPBP1, NCAPD2, SRP68, SMC3, EIF5B, SFPQ, PLRG1, ANAPC7, DIDO1, SNRPA, NIBAN2, BAZ1A, DNM1L, VPS33A, BCAS2, RBBP5, SMN2, GSDME, SART1, CDC23, SEPTIN9, CDC27, USO1, GTF3C2, RFC3,
UBE2N, COPG2, RPL31, TAF5L, NRG1, RANGAP1, INTS3, PSMC6, PRPF8, ERCC1, LRWD1, BRD4, MRE11, SCYL2, H2AC20, MAP2K7, UBL4A, THRA, GTF2I, CTNND1, WDR33, ABCF1, SREK1, RBM7, DEPDC7,
CCT5, PSMC1, BID, NUDT21, RBBP7, LMO7, ZC3HC1, EDC4, H4C6, DDX5, TAF15, CWC15, ENAH, EHMT1, EHD4, CCT2, TRIM28, SPTAN1, TWF1, DRG1, GOLGA2, ZMYM3, ADNP, H3C2, SRSF1,
ACTR1A, GEMIN6, RPL22, SRP72, TMOD3, XRN2, SFI1, PARVB, TUBB4B, BRD2, TRAP1, BUB1, DDX41, SEH1L, RFC4, ATF4, U2AF2, SMARCE1, SMC4, TIAL1, WDR18, PRP4K, RPLP0, RANBP2, HSPA12A,
PSMD1, RALY, SF3B2, ARHGEF1, CUL2, YLPM1, KPNB1, CDC5L, COPB2, GOLGB1, DTYMK, GCN1, ANLN, NDC80, THAP1, RNF17, H2AC12, HSP90AB1, DDX19B, NAT10, HNRNPC, PTBP1, H2BC12, YWHAE, TUBA1C,
DDX47, SF3B1, TCP1, POLR3E, TRIP13, SEC23A, CNOT2, CPSF3, KDM1A, THRB, SNAPC4, DBNL, UCHL5, FEN1, BRD7, IPO9, PSMD11, FANCD2, TRIM21, SUPT16H, SNRNP40, MATR3, RXRB, RNF130, EPS8L2,
PRPF3, HSPB1, EIF2S3, MTREX, HSPA5, NCOR2, FUS, RFC2, SNW1, RBM39, XPO5, MYBBP1A, ACTB, NF1, ZBTB7C, CDKN2AIP, PBK, DDX17, PRPF6, GATAD2A, SIN3A, LENG9, RBBP4, EIF4A2, CPSF7,
ROCK2, DMAP1, CHD8, DNAJA1, MSH2, RACGAP1, ARFIP1, RNF32-DT, CDC16, LRRC1, NR1H4, FASN, SF3B3, UBE2S, PNN, SRP54, NUP155, KNL1, PDLIM7, SUGT1, KANSL1, MAP3K7CL, SPEN, HLTF, STAB1,
EIF3I, HDAC2, RPS13, RBM4, NSF, SETDB1, H2AC14, PSMD2, SETX, CDC73, RUVBL1, TMPO, HIP1R, SCAF8, INTS1, HSP90AA1, CPSF2, CSE1L, UNC45A, SMARCC2, SPDL1, CSTF3, ELOB, MED4, TANC2,
LIMS1, SNRNP70, SHC1, GAPDH, CCNA1, SNX12, IQGAP1, HDAC5, MAD1L1, BZW1, SRSF7, NUDC, HAUS7, CUL1, SMCHD1, USP39, RAD18, PRPF19, HNRNPU, PPP1CA, UPF1, BTAF1, FANCI, TP53, PPM1D,
SEC24C, CNOT12, SNRPA1, UBC, SRRM1, TUBA4A, NR0B2, VPS36, KIF2C, ANXA11, HNRNPF, H3C15, COPB1, ELF2, ABCF3, PICALM, ORC2, SYMPK, H2BC3, POLR1C, HSPA8, H2BC18, H2BC15, PSMD12, PLK1,
H2AC19, TARDBP, LRRC40, FHOD1, TBL1XR1, MAP7, H2AC1, U2SURP, SRSF4, HDAC1, CCT4, GNAS, EIF3B, HNF4A, RB1, NFKB2, LMNA, DOCK8, DSP, PCBP1, MPP2, DCTN2, UBE2M, WRNIP1, RUVBL2,
SMC2, USP10, TSG101, IPO7, RPS6KA4, U2AF1, EIF4A3, H2BC17, H2AC25, PSTPIP2, ITPK1, PSMC2, H2BC9, CLINT1, EHD1, TUBB, ZNF638, STAT3, HDLBP, BUB1B, TRUB1, TNPO1, HNRNPH1
